CUCACUC
Arabidopsis thaliana, miEAA, miRBase Seed family mature

microRNAs (2):
- ath-miR156d-3p
- ath-miR156f-3p
